Organism: Xenopus laevis
Source: Xenbase phenotype annotations

Genes whose perturbation gives this phenotype (1):
- cd63.L (CD63 molecule L homeolog): morpholino injection PMID:33274331

Phenotype: absent retinal pigmented epithelium
Absence of retinal pigmented epithelium.
Identifier: XPO:0125932
Synonyms: missing retinal pigmented epithelium
